# Esophageal Neoplasms

Organism: Homo sapiens
Source: Enrichr library DisGeNET
Set type: genes associated with a disease
Resource: https://www.disgenet.org

Genes (636):
LLGL1, CDCP1, PHB1, PIK3CA, MAP2K7, OTUD4, MIR107, IL32, LEF1, AKAP12, TRAP1, CD38, VTCN1, CRP, MIR98, ERCC1, DCK, SLC30A7, RHBDF2, PIN1, VRK1, ERCC4, IL5, TUG1, STK31,
HOTAIR, HSPG2, SLC12A9, NRDC, ID1, IGFBP3, IL18, PPL, NAF1, MIR375, SST, GSTK1, RPL34, POLR2E, TUFM, KRT10, NUDT6, RNF2, ADAMTS9, SLC22A3, FRAT1, ZHX2, RUNX3, UBE2L6, CHRNA3,
NKX2-8, SUGP1, RIT1, BRCA1, PDK1, PTGS1, GORASP1, ZMAT3, IST1, PIK3CG, MIR373, MIRLET7B, PTGES, EGFR, MSH3, MIR382, TYMS, ABL1, BRCA2, AR, APC, SNCG, GRP, MAP3K11, MET,
WNT2B, MAPK1, PDIK1L, TPX2, WLS, NR1I2, TIMM8A, MLRL, MIR122, EMP1, CYP2C9, CEACAM5, NFKB1, CXCL10, ADH1C, CRISPLD2, MIR196A1, LLGL2, HLA-A, RPS6KB1, RAP1A, CDC34, NEIL1, PRDX1, CCN1,
TGFB1, SULT1A1, OXA1L, QRSL1, MSLN, ERBB4, DAP, KCNH4, MAPK3, DCLK1, FZD7, CTAG1A, CXCR4, KRT7, MIR34A, STK11, POU2F1, MAPK14, MIR145, PLK1, HSPB1, SRC, PSG2, RPRM, MIR451A,
ELK1, IRF2, MIR205, ABCB1, PHF6, POU5F1, HLA-DRB1, CLDN1, EGF, CYP24A1, RIPK1, PIK3CB, MT-CO2, CYP2C19, OIP5, CDC20, MIR423, CCN4, WWOX, MIR491, MIR93, SOX9, TRAF6, TGFBR2, LAPTM4B,
DAPK1, IVL, DACT2, BIRC5, BCL2A1, CYP1B1, POLB, PDGFRB, RB1, CCK, HULC, TGFBI, ALOX5, SLC67A1, CCN2, TNFSF10, MALAT1, SHH, SAFB, CDX2, SLC22A1, ISG15, DKK1, CDKN1C, NAT2,
TP53, NR1H2, MARCKSL1, MMP7, DPYD, ANGPT1, HMOX1, SIRT6, EZR, FAP, IGF1R, RAD9A, EIF4EBP1, CST3, GATA5, FLT1, SAI1, FZD1, FGF12, TMPRSS11B, ICAM3, PRDX5, SYT1, MMP2, WNK1,
CDKN3, KRT16, SPHK1, GLI1, PEG10, HOXA13, FASLG, FOXA1, GSK3B, LZTS1, SLC11A1, TP53BP1, SIRT1, CLPTM1L, AURKA, WDR20, CRYZ, DDX5, TGM3, DROSHA, MMP10, CYP2A6, NKD2, SMAD4, PPARG,
RBX1, MIR200C, MAP3K3, TLR4, PROX1, ALOX15, MIR139, AQP3, MIR593, MDM2, CDH1, MIR377, CRYAB, GPR39, ACTB, ERBB3, ALDH1A1, UBE2E2, XIAP, TERT, IGF2, PUF60, PLCE1, SNAI2, SERPINA13P,
DACH1, IL17D, CALR, S100A9, MIR203A, BCL2, ATM, CYP26A1, RAF1, WRN, PLG, WNT1, PIK3CD, TPM2, LGALS3, TIMP2, GML, CXCL2, TMEFF2, MTR, PLAU, PAQR3, KLF5, LY6K, HIF1A,
SCGB3A1, GSTP1, ADH7, TRBV20OR9-2, EPC2, SMG1, RIPK3, VEGFC, CYP1A1, ERCC2, POLR1H, KRAS, GJA1, CXCL1, TSC1, SFN, CRCT1, MIR10B, PER2, FARP2, MEG3, EPCAM, CIB1, MTA1, FBXL19,
CTAG2, E2F1, CTNNB1, UBE2S, SLC3A2, BSG, PAX2, CRNN, MIR499A, MIR302B, MSH2, PTEN, RASSF10, GEMIN4, TM4SF1, TFPI2, MIR326, RAC3, ARHGAP24, PRRX1, LATS2, MGMT, REG1A, AKR1A1, IL27,
FGF4, RPE65, FAS, PRDM2, KDR, XRCC1, MIR140, MMP9, BAX, MPO, RIMS2, TSPAN8, SOX17, CLOCK, RRAS2, MIRLET7G, JAK1, ALDH2, GRB7, AKT1, AXL, MARCHF8, HRAS, PDCD1LG2, TERC,
MIR192, IL1B, CXCR2, NOG, MDC1, TXNRD1, SSX2, NQO1, RELA, NOS2, RSRC2, DPEP1, CXCL12, DIABLO, IL12RB1, CTCFL, CD34, MTOR, MIR96, UCHL1, CDC42, CTSB, ICAM2, SKP2, HPSE,
GSTT1, MIRLET7C, MRPL28, EGR1, PECAM1, GADD45B, LTBP4, RAB40B, RNF34, HSPB2, MIR340, ANXA1, GSTM2, ADAM12, CDC25B, TPM4, SMYD2, ZC3H12A, TPM1, ADH1B, EMILIN3, GAPDH, PRKCI, DCC, HOOK2,
SLC7A5, FBXW7, GHRL, NOS3, MMP1, H2AX, ABCC1, ANGPTL2, MT1G, AKAP13, RARA, CHFR, MIR21, STC2, MAL, RBBP6, IL23R, MTHFR, TP63, MAGEA3, DSC2, SLC6A8, RAD51, IFNG, FGF2,
ALB, FGF7, MIR141, LOXL2, RUNX1, ACE, KLF4, RGS22, MTTP, TNFRSF11A, XPC, RAD23B, IGF1, FSD1L, YAP1, SEL1L, MIR27A, SATB1, MDK, ANXA2, HGF, TNF, CSF3, NQO2, HSD17B6,
SOX2, IFITM1, CASP8, BMI1, TNFRSF10A, ECRG4, SEMA6A, TNFRSF14, CCNB1, EYA4, COMMD3-BMI1, FSD1, LINC01194, MT2A, FOXK1, MIR196A2, WIF1, MIR143, GSN, CDKN2B, CTTN, CCNA2, MKI67, ERBB2, VDR,
PABPC1, NXT1, TIMP1, UVRAG, MIR17HG, MLH3, CKAP4, CALCR, CD80, CCND1, FZD5, CDKN1B, FSCN1, TTK, TGFBR1, HPGDS, PCLAF, GADD45G, ARG1, PAH, PTGS2, CYP2E1, FBXO32, SLC39A6, TMPRSS11A,
PRDX2, ALOX15B, RNF6, PDPK1, ADH4, EIF4E, CTSL, SPP1, EPHX1, DNMT1, PGF, PLCL1, BANF1, GNG7, MIR1294, SPINK7, NR1H4, CCDC54, SSX2B, IL2, CD274, IL12B, MIR625, BCL2L1, WNT10A,
GOLPH3, MYC, XRCC6, SERPINB3, CDKN1A, AVP, PPP3CA, SOD2, GSTM3, TNFRSF10B, MIR183, FZD2, FAT4, FOXC2, IFNGR1, TNIP1, CELF1, SPA17, BAGE4, EPHB2, TENM3, G6PD, GATA4, AURKB, CDK14,
MAGED1, RARB, BNIP3, FEN1, THY1, TGM2, PRM3, ADAMTS16, CTAG1B, OGG1, ETS1, SOX6, SSR1, VEGFA, HDGF, PCNA, FHIT, DNAJB6, CEBPB, UBE2K, LGR5, ENG, KCNH8, EIF2AK2, MMP14,
STAT3, SUB1, EMP3, XAF1, MTDH, NR3C1, FGF13, CUL2, NANS, XRCC3, MIR146A, MLH1, CNTN1, USP4, CASP10, DNMT3B, ENO1, GNAS, RASSF1, CEACAM7, CASC9, GADD45A, ERCC3, RASSF2, IL6,
CDK2, ODC1, S100A14, CCNG2, TP73, ICAM1, DAB2, DELEC1, S100A4, THRB, GAEC1, PTK2, GJB2, GSTM1, KCNQ1OT1, PCYT1A, SLCO6A1, ERAS, CDKN2A, CASP3, MIR296, BBC3, CDH13, DLEC1, MIR214,
HSPB3, TWIST1, MIR224, TSPAN31, MUC1, MYDGF, CT47A11, MIR34B, CYP19A1, ZBTB20, BCL10
